Organism: Homo sapiens
Source: Enrichr library Rummagene signatures
Set type: gene sets mined from supplementary tables of open-access papers
Resource: https://rummagene.com/

Labelled up (78):
ABHD2, APBB1, AVPI1, BCL6, BEX3, CCDC124, CCNI, CEBPD, CLEC16A, COQ10A, COX7C, DAD1, DDIT3, EIF1, EIF3D, FBN1, FBXO32, GLS2, GOLM1, H2AC18, H2AC19, H4C1, H4C11, H4C12, H4C13,
H4C14, H4C15, H4C16, H4C2, H4C3, H4C4, H4C5, H4C6, H4C8, H4C9, IL2RB, ISOC2, LDHA, ME1, MGST3, MT-CYB, MT-ND1, MTFMT, MYL6, NACA, NNMT, PGAM1, PGAM4, PLEKHO2, PRDX1,
PSAP, PSMB4, PSMB7, PSME2, RASL10A, RPL37, RPL37A, RPL37AP8, RPL39L, RPLP1, RPS23, RPS28, RPS29, RPS6, RTN4, S100A6, SAA1, SAA2, SAT1, SHB, SKP1, SOD2, STYX, TGIF1, TMSB4X,
TWF2, U2AF1, UBC

Gene set: PMC7071724-13287 2020 1622 MOESM5 ESM.xls-up Diff Vs Undiff-Unnamed 7
Study: PMC7071724
